Curated Gene Ontology annotations of one organism
Evidence codes: IDA direct assay

isoprenoid biosynthetic process (biological process, GO:0008299)
- TPS (Sesquiterpene alcohol synthase): involved in, IDA PMID:30139915
- FPPS (Farnesyl pyrophosphate synthase): involved in, IDA PMID:30139915

pheromone biosynthetic process (biological process, GO:0042811)
- TPS: involved in, IDA PMID:30139915
- FPPS: involved in, IDA PMID:30139915

(2E,6E)-farnesyl diphosphate synthase activity (molecular function, GO:0004337)
- FPPS: enables, IDA (has input geranyl diphosphate(3-); has output 2-trans,6-trans-farnesyl diphosphate(3-)) PMID:30139915

sesquiterpene synthase activity (molecular function, GO:0010334)
- TPS: enables, IDA (has input 2-trans,6-trans-farnesyl diphosphate(3-); has output CHEBI:173121) PMID:30139915

Organism: Murgantia histrionica
